# PAK1 (p21 (RAC1) activated kinase 1)

Organism: Homo sapiens
Source: KEA3, HIPPIE library
Content: binding partners from HIPPIE

Interacting proteins (163):
ABI3, ACTA1, ACVR1, AKT1, APP, ARHGDIA, ARHGEF2, ARHGEF6, ARHGEF7, ARPC1B, ARPC2, ARPC3, ARPC5, ATG5, BAD, BAIAP2, BMPR1B, BMX, BRSK1, CASP1, CASP3, CAV1, CCDC6, CDC42, CDK11A,
CDK11B, CDK5, CDK5R1, CIB1, COL1A1, CSNK1A1, CSNK2A1, CSNK2A2, CTTN, DCD, DSCAM, DYNLL1, DYNLL2, EGFR, EIF3E, ELF3, ERBB2, ESR1, FAU, FBXO28, FGB, FLNA, FOXL2, FOXO1, FRS2,
FSD1, GFAP, GIT1, GIT2, GNB1, GRB2, H1-2, H1-4, H2AX, HACE1, HDAC4, HGS, HNRNPAB, HSP90AA1, HSPA5, HSPA8, HSPA9, ICAM1, IKBKE, ILKAP, IRS4, LAT, LIMK1, LPXN, LRRK1,
LRRK2, LYN, MAP2K1, MAP2K3, MAP3K1, MAP3K2, MAPK1, MAPK14, MBP, MYLK, MYNN, MYO6, NCF1, NCK1, NCK2, NEK9, NF2, OR2K2, OXSR1, PAK1, PAK2, PCBP1, PDPK1, PGM1, PHKG2,
PIK3CB, PLCG1, PLK1, PLXNB1, PPAT, PPM1A, PPM1F, PPP1CA, PPP2CA, PRKCD, PRKCZ, PXN, PYCARD, RAC1, RAC2, RAC3, RAF1, RELA, RER1, RHOJ, RHOQ, RHOU, RIOK2, RPL23, RPL23A,
RPL27A, RPL31, RPL35, RPL37A, RPS11, RPS14, RPS23, RPS4X, RPS6KB1, SETX, SH3KBP1, SHC1, SKP1, SLC25A41, SMAD1, SMAD2, SMAD4, SNW1, SORBS2, SORBS3, SOX2, SRGAP2, SRSF2, SRSF5, SYN1,
TBCB, TGFBR1, TGFBR2, TGM2, TNFRSF10B, TNFSF10, WDR26, YWHAG, YWHAZ, ZC3H7A, ZNF418, ZNF823, ZNF83
